GO term: tRNA (guanine(27)-N2)-dimethyltransferase activity
Species: Homo sapiens
Database: Gene Ontology annotations
Description: Catalysis of the reaction: guanosine(27) in tRNA + 2 S-adenosyl-L-methionine = 2 H+ + N(2)-dimethylguanosine(27) in tRNA + 2 S-adenosyl-L-homocysteine.
Identifier: GO:0160248
Parent terms: is a N-methyltransferase activity; is a tRNA (guanine) methyltransferase activity
Aspect: molecular function
Evidence codes: IDA direct assay; IEA electronic annotation

Genes annotated directly (1):
- TRMT1L (tRNA methyltransferase 1L): enables, IDA PMID:39786990; IDA PMID:39786998; IEA
